Gene set: Methoxyflurane
Species: Homo sapiens
Database: Harmonizome dataset HMDB Metabolites of Enzymes
Link: http://www.hmdb.ca/metabolites/HMDB15162
Set type: metabolite
Association: protein-metabolite associations by manual literature curation
Measurement: association by literature curation

Genes (13):
GLRA1, CYP2C9, CYP2D6, CYP1A2, CYP3A4, GRIA1, CYP2E1, ATP5F1D, GABRA1, CYP2A6, ATP2C1, CYP2B6, KCNA1
